Organism: Homo sapiens
Source: GTRD 20.06 (part 12 of 12)
Method: at least one ChIP-seq meta-cluster of the factor in the promoter, -1000 to +100 bp from the transcription start site

Bound genes, continued:
SULF1 SULF2 SULT1A1 SULT1A2 SULT1B1 SULT1C2 SULT1C2P2 SULT1C4 SULT1E1 SULT2B1 SULT4A1 SULT6B1 SUMF2 SUMO1 SUMO2 SUMO2P12 SUMO2P14 SUMO2P19 SUMO3 SUMO4 SUN1 SUN2 SUN3 SUN5 SUOX
SUPT16H SUPT20H SUPT20HL2 SUPT3H SUPT4H1 SUPT5H SUPT6H SUPT7L SUPV3L1 SURF1 SURF2 SURF4 SURF6 SUSD1 SUSD2 SUSD3 SUSD4 SUSD5 SUSD6 SUV39H1 SUV39H2 SUZ12 SV2A SV2B SV2C
SVBP SVIL SVIL-AS1 SVIP SVOP SVOPL SWAP70 SWI5 SWSAP1 SWT1 SYAP1 SYBU SYCE1 SYCE1L SYCE2 SYCE3 SYCN SYCP1 SYCP2 SYCP2L SYCP3 SYDE1 SYDE2 SYF2 SYF2P2
SYK SYMPK SYN1 SYN2 SYN3 SYNC SYNCRIP SYNCRIPP1 SYNDIG1 SYNDIG1L SYNE1 SYNE2 SYNE3 SYNE3-AS1 SYNE4 SYNGAP1 SYNGR1 SYNGR2 SYNGR3 SYNGR4 SYNJ1 SYNJ2 SYNJ2BP SYNJ2BP-COX16 SYNM
SYNPO SYNPO2 SYNPO2L SYNPO2L-AS1 SYNPR SYNRG SYP SYP-AS1 SYPL1 SYPL1P1 SYPL1P2 SYPL2 SYS1 SYS1-DBNDD2 SYSRN SYT1 SYT10 SYT11 SYT12 SYT13 SYT14 SYT15 SYT15B SYT16 SYT17
SYT2 SYT3 SYT4 SYT5 SYT6 SYT7 SYT8 SYT9 SYT9-AS1 SYTL1 SYTL2 SYTL3 SYTL4 SYTL5 SYVN1 SZRD1 SZT2 TAAR1 TAB1 TAB2 TAB2-AS1 TAB3 TAC1 TAC3 TACC1
TACC2 TACC3 TACO1 TACR1 TACR1-AS1 TACR2 TACR3 TACSTD2 TADA1 TADA2A TADA2B TADA3 TAF1 TAF10 TAF11 TAF12 TAF13 TAF15 TAF1A TAF1A-AS1 TAF1B TAF1C TAF1D TAF2 TAF3
TAF4 TAF4B TAF5 TAF5L TAF5LP1 TAF6 TAF6L TAF7 TAF7L TAF8 TAF9 TAF9B TAFA2 TAFA4 TAFA5 TAFA5-AS1 TAFAZZIN TAGAP TAGAP-AS1 TAGLN TAGLN2 TAGLN3 TAL1 TALDO1 TAMALIN
TAMM41 TANAR TANC1 TANC2 TANGO2 TANGO6 TANK TAOK1 TAOK2 TAOK3 TAP1 TAP2 TAPBP TAPBPL TAPT1 TAPT1-AS1 TARBP1 TARBP2 TARDBP TARDBPP2 TARID TARM1 TARS1 TARS2 TARS3
TAS1R1 TAS1R3 TAS2R1 TAS2R41 TASL TASOR TASOR2 TASP1 TAT-AS1 TATDN1 TATDN1P1 TATDN2 TATDN3 TAX1BP1 TAX1BP1-AS1 TAX1BP3 TBATA TBC1D1 TBC1D10A TBC1D10B TBC1D10C TBC1D12 TBC1D13 TBC1D14 TBC1D15
TBC1D16 TBC1D17 TBC1D19 TBC1D2 TBC1D20 TBC1D22A TBC1D22A-AS1 TBC1D22B TBC1D23 TBC1D24 TBC1D25 TBC1D26 TBC1D29P TBC1D2B TBC1D30 TBC1D31 TBC1D32 TBC1D3H TBC1D3JP TBC1D3P1-DHX40P1 TBC1D3P5 TBC1D3P6 TBC1D3P7 TBC1D4 TBC1D5
TBC1D8 TBC1D8-AS1 TBC1D8B TBC1D9 TBC1D9-AS1 TBC1D9B TBCA TBCB TBCC TBCCD1 TBCD TBCEL TBCK TBILA TBK1 TBKBP1 TBL1X TBL1XR1 TBL2 TBL3 TBP TBPL1 TBPL2 TBR1 TBX1
TBX10 TBX15 TBX18 TBX18-AS1 TBX19 TBX2 TBX20 TBX21 TBX22 TBX3 TBX4 TBX5 TBX5-AS1 TBX6 TBXA2R TBXAS1 TBXT TC2N TCAF1 TCAF2 TCAIM TCAM1P TCAP TCEA1 TCEA2
TCEA3 TCEAL1 TCEAL2 TCEAL3 TCEAL4 TCEANC TCEANC2 TCERG1 TCERG1L TCF12 TCF15 TCF19 TCF20 TCF21 TCF24 TCF25 TCF3 TCF4 TCF7 TCF7L1 TCF7L1-IT1 TCF7L2 TCFL5 TCHH TCHP
TCIM TCIRG1 TCL1A TCN1 TCN2 TCOF1 TCP1 TCP10L TCP10L3 TCP11 TCP11L1 TCP11L2 TCP1P2 TCP1P3 TCTA TCTN1 TCTN2 TCTN3 TDG TDH TDH-AS1 TDP1 TDP2 TDRD1 TDRD10
TDRD12 TDRD15 TDRD3 TDRD5 TDRD6 TDRD6-AS1 TDRD7 TDRD9 TDRG1 TDRKH TDRKH-AS1 TDRP TEAD1 TEAD2 TEAD3 TEAD4 TEC TECPR1 TECPR2 TECR TECTA TECTB TEDC1 TEDC2 TEDC2-AS1
TEF TEFM TEK TEKT1 TEKT2 TEKT3 TEKT4 TEKT4P3 TEKTIP1 TEKTL1 TELO2 Telomerase-vert TEN1 TEN1-CDK3 TENM2 TENM3 TENM4 TENM4-AS1 TENT2 TENT4A TENT4B TENT5A TENT5B TENT5C TENT5C-DT
TENT5D TEP1 TEPSIN TERB1 TERB2 TERC TERF1 TERF2 TERLR1 TERT TES TESC TESK1 TESK2 TESMIN TESPA1 TET1 TET2 TET3 TEX10 TEX101 TEX11 TEX12 TEX13C TEX14
TEX14BP TEX15 TEX19 TEX2 TEX22 TEX26 TEX26-AS1 TEX26-AS2 TEX261 TEX264 TEX28 TEX29 TEX30 TEX35 TEX36 TEX38 TEX41 TEX48 TEX50 TEX53 TEX54 TEX55 TEX56P TEX9 TF
TFAM TFAP2A TFAP2C TFAP2E TFAP2E-AS1 TFAP4 TFB1M TFB2M TFB2MP1 TFCP2 TFCP2L1 TFDP1 TFDP2 TFDP3 TFE3 TFEB TFEC TFF1 TFF2 TFF3 TFG TFIP11 TFIP11-DT TFPI TFPI2
TFPT TFR2 TFRC TG TGDS TGFA TGFB1 TGFB1I1 TGFB2 TGFB3 TGFBI TGFBR1 TGFBR2 TGFBR3 TGFBR3L TGFBRAP1 TGIF1 TGIF2 TGIF2-RAB5IF TGILR TGM1 TGM2 TGM4 TGM5 TGM6
TGOLN2 TGS1 TH TH2LCRR THADA THAP1 THAP10 THAP11 THAP12 THAP12P3 THAP12P8 THAP2 THAP3 THAP3P1 THAP4 THAP5 THAP6 THAP7 THAP7-AS1 THAP8 THAP9 THAP9-AS1 THBD THBS1 THBS2
THBS3 THBS3-AS1 THBS4 THBS4-AS1 THEM4 THEM5 THEM6 THEMIS2 THG1L THNSL1 THNSL2 THOC1 THOC2 THOC3 THOC5 THOC6 THOC7 THOP1 THPO THRA THRAP3 THRAP3P1 THRB THRSP THSD1
THSD4 THSD7A THSD7B THTPA THUMPD1 THUMPD2 THUMPD3 THUMPD3-AS1 THY1 THYN1 TIA1 TIAF1 TIAL1 TIALD TIAM1 TIAM1-AS1 TIAM2 TICAM1 TICAM2 TICRR TIE1 TIFA TIFAB TIFAB-AS1 TIGAR
TIGD1 TIGD2 TIGD3 TIGD4 TIGD5 TIGD6 TIGD7 TIGIT TILRLS TIMCC TIMELESS TIMM10 TIMM10B TIMM13 TIMM17A TIMM17B TIMM21 TIMM22 TIMM23 TIMM23B TIMM29 TIMM44 TIMM50 TIMM8A TIMM8B
TIMM9 TIMMDC1 TIMP1 TIMP2 TIMP3 TINAG TINAGL1 TINCR TINF2 TIPARP TIPE1 TIPE2 TIPE3 TIPIN TIPRL TIRAP TIRAP-AS1 TJAP1 TJP1 TJP2 TJP3 TK1 TK2 TKFC TKT
TKTL1 TKTL2 TLCD1 TLCD2 TLCD3A TLCD3B TLCD4 TLCD4-RWDD3 TLCD5 TLDC2 TLE1 TLE1-DT TLE2 TLE3 TLE4 TLE5 TLE6 TLE7 TLK1 TLK2 TLL1 TLL2 TLN1 TLN2 TLNRD1
TLR1 TLR10 TLR3 TLR4 TLR5 TLR6 TLR9 TLX1 TLX1NB TLX2 TLX3 TM2D1 TM2D2 TM2D3 TM4SF1 TM4SF1-AS1 TM4SF18 TM4SF18-AS1 TM4SF19 TM4SF19-AS1 TM4SF5 TM6SF1 TM6SF2 TM7SF2 TM7SF3
TM9SF1 TM9SF2 TM9SF3 TM9SF4 TMA16 TMA7 TMA7B TMBIM1 TMBIM4 TMBIM6 TMC1 TMC2 TMC4 TMC5 TMC5-AS1 TMC6 TMC7 TMC8 TMCC1 TMCC1-DT TMCC2 TMCC3 TMCO1 TMCO2 TMCO4
TMCO6 TMED1 TMED10 TMED2 TMED3 TMED4 TMED5 TMED7 TMED7-TICAM2 TMED8 TMED9 TMEFF1 TMEFF2 TMEM100 TMEM101 TMEM102 TMEM105 TMEM106A TMEM106B TMEM106C TMEM107 TMEM108 TMEM109 TMEM109-DT TMEM11
TMEM11-DT TMEM114 TMEM115 TMEM116 TMEM117 TMEM119 TMEM120A TMEM120B TMEM121 TMEM121B TMEM123 TMEM123-DT TMEM125 TMEM126A TMEM126B TMEM127 TMEM128 TMEM129 TMEM130 TMEM131 TMEM131L TMEM132A TMEM132B TMEM132C TMEM132D
TMEM132D-AS1 TMEM132E TMEM132E-DT TMEM134 TMEM135 TMEM138 TMEM140 TMEM141 TMEM143 TMEM144 TMEM145 TMEM147 TMEM147-AS1 TMEM14A TMEM14B TMEM14B-DT TMEM14C TMEM150A TMEM150B TMEM150C TMEM151A TMEM151B TMEM154 TMEM156 TMEM158
TMEM160 TMEM161A TMEM161B TMEM161B-DT TMEM163 TMEM164 TMEM165 TMEM167A TMEM167B TMEM167B-DT TMEM168 TMEM169 TMEM17 TMEM170A TMEM170B TMEM171 TMEM175 TMEM176A TMEM176B TMEM177 TMEM178A TMEM178B TMEM179 TMEM179B TMEM18
TMEM18-DT TMEM181 TMEM182 TMEM183A TMEM183AP1 TMEM183AP2 TMEM183AP4 TMEM183AP5 TMEM183BP TMEM184A TMEM184B TMEM184B-AS1 TMEM184C TMEM185A TMEM185B TMEM186 TMEM187 TMEM190 TMEM191A TMEM191B TMEM191C TMEM192 TMEM198 TMEM198B TMEM200A
TMEM200B TMEM200C TMEM201 TMEM202 TMEM203 TMEM204 TMEM205 TMEM208 TMEM209 TMEM210 TMEM212 TMEM213 TMEM214 TMEM215 TMEM216 TMEM217 TMEM218 TMEM219 TMEM220 TMEM220-AS1 TMEM221 TMEM222 TMEM223 TMEM225 TMEM225B
TMEM229A TMEM229B TMEM230 TMEM231 TMEM232 TMEM233 TMEM234 TMEM235 TMEM237 TMEM238 TMEM238L TMEM239 TMEM240 TMEM242 TMEM243 TMEM245 TMEM248 TMEM25 TMEM250 TMEM252 TMEM252-DT TMEM253 TMEM254 TMEM255B TMEM256
TMEM258 TMEM259 TMEM26 TMEM26-AS1 TMEM260 TMEM263 TMEM263-DT TMEM265 TMEM266 TMEM267 TMEM268 TMEM269 TMEM271 TMEM272 TMEM273 TMEM275 TMEM277P TMEM278 TMEM30A-DT TMEM30CP TMEM33 TMEM35B TMEM37 TMEM38A TMEM38B
TMEM39A TMEM39B TMEM40 TMEM41A TMEM41B TMEM42 TMEM43 TMEM44 TMEM45A TMEM45B TMEM47 TMEM50A TMEM50B TMEM51 TMEM51-AS1 TMEM51-AS2 TMEM52 TMEM52B TMEM53 TMEM54 TMEM59 TMEM59L TMEM60 TMEM61 TMEM62
TMEM63A TMEM63B TMEM63C TMEM64 TMEM65 TMEM67 TMEM68 TMEM69 TMEM70 TMEM71 TMEM72 TMEM72-AS1 TMEM74 TMEM74B TMEM78 TMEM79 TMEM80 TMEM82 TMEM86A TMEM86B TMEM87A TMEM87B TMEM88 TMEM8B TMEM9
TMEM91 TMEM92 TMEM92-AS1 TMEM94 TMEM97 TMEM97P1 TMEM98 TMEM9B TMF1 TMIE TMIGD2 TMIGD3 TMLHE TMOD1 TMOD2 TMOD3 TMOD4 TMPO TMPO-AS1 TMPOP2 TMPPE TMPRSS11A TMPRSS11D TMPRSS11E TMPRSS11F
TMPRSS12 TMPRSS13 TMPRSS15 TMPRSS3 TMPRSS4 TMPRSS5 TMPRSS6 TMPRSS7 TMPRSS9 TMSB10 TMSB15B TMSB4X TMSB4XP4 TMT1A TMT1B TMTC1 TMTC2 TMTC3 TMTC4 TMUB1 TMUB2 TMX1 TMX2 TMX2-CTNND1 TMX3
TMX4 TNC TNF TNFAIP1 TNFAIP2 TNFAIP3 TNFAIP8 TNFRSF10A TNFRSF10A-DT TNFRSF10B TNFRSF10B-AS1 TNFRSF10C TNFRSF10D TNFRSF11A TNFRSF11B TNFRSF12A TNFRSF13B TNFRSF13C TNFRSF14 TNFRSF18 TNFRSF19 TNFRSF1A TNFRSF1B TNFRSF21 TNFRSF25
TNFRSF4 TNFRSF6B TNFRSF8 TNFRSF9 TNFSF10 TNFSF11 TNFSF12 TNFSF12-TNFSF13 TNFSF13 TNFSF13B TNFSF14 TNFSF15 TNFSF18 TNFSF4 TNFSF8 TNFSF9 TNIK TNIP1 TNIP2 TNIP3 TNK1 TNK2 TNKS TNKS2 TNKS2-DT
TNNC1 TNNC2 TNNI1 TNNI2 TNNI3 TNNI3K TNNT1 TNNT2 TNNT3 TNPO1 TNPO2 TNPO3 TNR TNRC18 TNRC6A TNRC6B TNRC6C TNRC6C-AS1 TNS1 TNS1-AS1 TNS2 TNS2-AS1 TNS3 TNS4 TNXB
TOB1 TOB1-AS1 TOB2 TOE1 TOGARAM1 TOGARAM2 TOLLIP TOLLIP-DT TOM1 TOM1L1 TOM1L2 TOMM20 TOMM20L TOMM20P2 TOMM20P3 TOMM22 TOMM22P4 TOMM34 TOMM40 TOMM40L TOMM40P4 TOMM5 TOMM6 TOMM6P1 TOMM7
TOMM70 TONSL TOP1 TOP1MT TOP2A TOP2B TOP3A TOP3B TOP6BL TOPAZ1 TOPBP1 TOPORS TOR1A TOR1AIP1 TOR1AIP2 TOR1B TOR2A TOR3A TOR4A TOX TOX-DT TOX2 TOX3 TOX4 TOX4P1
TP53 TP53AIP1 TP53BP1 TP53BP2 TP53I11 TP53I13 TP53I3 TP53INP1 TP53INP2 TP53RK TP53TG1 TP53TG3GP TP53TG5 TP73 TP73-AS2 TPBG TPBGL TPCN1 TPCN2 TPD52 TPD52L1 TPD52L2 TPD52L3 TPGS1 TPGS2
TPH2 TPI1 TPI1P2 TPK1 TPM1 TPM2 TPM3 TPM3P9 TPM4 TPMT TPO TPP1 TPP2 TPPP TPPP2 TPPP3 TPR TPRA1 TPRG1 TPRG1L TPRG1LP1 TPRKB TPRKBP2 TPRN TPSAB1
TPSD1 TPSG1 TPSP1 TPSP2 TPST1 TPST2 TPT1 TPT1P3 TPT1P5 TPTE TPTE2-AS1 TPTE2P7 TPTEP1 TPX2 TRA2A TRA2B TRABD TRABD-AS1 TRABD2B TRAC TRADD TRAF1 TRAF2 TRAF3 TRAF3IP2
TRAF3IP2-AS1 TRAF3IP3 TRAF4 TRAF5 TRAF6 TRAF7 TRAFD1 TRAIP TRAJ10 TRAJ20 TRAJ23 TRAJ26 TRAJ29 TRAJ30 TRAJ31 TRAJ32 TRAJ33 TRAJ34 TRAJ35 TRAJ39 TRAJ47 TRAJ48 TRAJ52 TRAJ54 TRAJ56
TRAJ59 TRAJ6 TRAJ60 TRAJ61 TRAJ7 TRAK1 TRAK2 TRAM1 TRAM2 TRAM2-AS1 TRANK1 TRAP1 TRAPPC1 TRAPPC10 TRAPPC11 TRAPPC12 TRAPPC13 TRAPPC14 TRAPPC2 TRAPPC2B TRAPPC2L TRAPPC3 TRAPPC3L TRAPPC4 TRAPPC5
TRAPPC6A TRAPPC6B TRAPPC8 TRAPPC9 TRARG1 TRAT1 TRAV12-2 TRAV13-1 TRAV13-2 TRAV14DV4 TRAV18 TRAV19 TRAV20 TRAV21 TRAV22 TRAV26-1 TRAV3 TRAV31 TRAV33 TRAV35 TRAV36DV7 TRAV38-2DV8 TRAV5 TRAV8-1 TRAV8-2
TRAV8-3 TRAV8-4 TRAV8-6 TRAV9-2 TRBC2 TRBD1 TRBJ1-1 TRBJ1-3 TRBJ1-4 TRBJ1-5 TRBJ1-6 TRBJ2-1 TRBJ2-2 TRBJ2-2P TRBJ2-3 TRBJ2-4 TRBJ2-5 TRBJ2-6 TRBJ2-7 TRBV10-1 TRBV10-3 TRBV11-3 TRBV13 TRBV14 TRBV19
TRBV20-1 TRBV20OR9-2 TRBV22-1 TRBV24OR9-2 TRBV25-1 TRBV27 TRBV28 TRBV30 TRBV4-1 TRBV4-2 TRBV6-1 TRBV6-4 TRBV6-5 TRBV6-6 TRBV6-7 TRBV6-8 TRBV7-1 TRBV7-2 TRBV7-3 TRBV7-4 TRBV7-5 TRBV7-9 TRBV8-1 TRBV9 TRBVB
TRCG1P TRCR1 TRD-AS1 TRDD3 TRDMT1 TRDN-AS1 TRDV1 TRDV2 TRDV3 TREH TREM1 TREM2 TREML1 TREML2 TREML4 TRERF1 TREX1 TREX2 TRG-AS1 TRGC1 TRGJ1 TRGJP TRGJP1 TRGJP2 TRGV1
TRGV10 TRGV2 TRGV3 TRGV4 TRGV5 TRGV5P TRGV7 TRGV8 TRGV9 TRH TRHDE TRIAP1 TRIB1 TRIB2 TRIB3 TRIDDENT TRIL TRIM11 TRIM11-AS1 TRIM13 TRIM14 TRIM15 TRIM16 TRIM16L TRIM17
TRIM2 TRIM22 TRIM23 TRIM24 TRIM25 TRIM26 TRIM26BP TRIM27 TRIM28 TRIM29 TRIM3 TRIM31-AS1 TRIM32 TRIM33 TRIM34 TRIM35 TRIM36 TRIM37 TRIM38 TRIM39 TRIM4 TRIM40 TRIM41 TRIM44 TRIM45
TRIM46 TRIM47 TRIM5 TRIM50 TRIM52 TRIM54 TRIM56 TRIM58 TRIM59 TRIM59-IFT80 TRIM6 TRIM6-TRIM34 TRIM60 TRIM60P3Y TRIM61 TRIM62 TRIM65 TRIM66 TRIM67 TRIM68 TRIM69 TRIM7 TRIM71 TRIM72 TRIM8
TRIM9 TRIML2 TRIO TRIOBP TRIP10 TRIP11 TRIP12 TRIP13 TRIP4 TRIP6 TRIQK TRIR TRIT1 TRMO TRMT1 TRMT10A TRMT10B TRMT10BP1 TRMT10C TRMT11 TRMT112 TRMT13 TRMT1L TRMT2A TRMT44
TRMT5 TRMT6 TRMT61A TRMT61B TRMT9B TRMU TRNAU1AP TRNP1 TRNT1 TRO TROAP TRPA1 TRPC1 TRPC2 TRPC3 TRPC4 TRPC4AP TRPC5 TRPC6 TRPC6P5 TRPC6P7 TRPC6P9 TRPC7 TRPC7-AS1 TRPM1
TRPM2 TRPM3 TRPM4 TRPM5 TRPM6 TRPM7 TRPM8 TRPS1 TRPT1 TRPV1 TRPV2 TRPV3 TRPV4 TRPV5 TRPV6 TRRAP TRUB1 TRUB2 TSACC TSC1 TSC2 TSC22D1 TSC22D1-AS1 TSC22D2 TSC22D3
TSC22D4 TSEN15 TSEN2 TSEN34 TSEN54 TSFM TSG101 TSGA10 TSGA10IP TSHR TSHZ1 TSHZ2 TSHZ3 TSKS TSKU TSKU-AS1 TSLIG1 TSLIG2 TSLIG3B TSLIG3C TSLP TSN TSNARE1 TSNAX TSNAX-DISC1
TSNAX-DT TSNAXIP1 TSPAN1 TSPAN10 TSPAN11 TSPAN12 TSPAN13 TSPAN14 TSPAN15 TSPAN16 TSPAN17 TSPAN18 TSPAN18-AS1 TSPAN19 TSPAN2 TSPAN3 TSPAN31 TSPAN32 TSPAN33 TSPAN4 TSPAN5 TSPAN6 TSPAN7 TSPAN8 TSPAN9
TSPAN9-IT1 TSPEAR TSPEAR-AS1 TSPO TSPOAP1 TSPOAP1-AS1 TSPY24P TSPY26P TSPYL1 TSPYL2 TSPYL4 TSPYL5 TSR1 TSR2 TSR3 TSSC4 TSSK2 TSSK3 TSSK4 TSSK5P TSSK6 TST TSTD1 TSTD2 TSTD3
TTBK1 TTBK2 TTC1 TTC12 TTC12-DT TTC13 TTC14 TTC14-DT TTC16 TTC17 TTC19 TTC21A TTC21B TTC22 TTC23 TTC23-AS1 TTC23L TTC23L-AS1 TTC24 TTC27 TTC28 TTC28-AS1 TTC29 TTC3 TTC31
TTC32 TTC33 TTC34 TTC36-AS1 TTC38 TTC39A TTC39A-AS1 TTC39B TTC39C TTC39C-AS1 TTC39DP TTC4 TTC41P TTC5 TTC6 TTC7A TTC7B TTC7B-AS1 TTC8 TTC9 TTC9-DT TTC9B TTC9C TTF1 TTF2
TTI1 TTI2 TTK TTL TTLL1 TTLL1-AS1 TTLL10 TTLL10-AS1 TTLL11 TTLL11-IT1 TTLL12 TTLL13 TTLL2 TTLL3 TTLL4 TTLL5 TTLL6 TTLL7 TTLL8 TTLL9 TTN TTPA TTPAL TTR TTTY11
TTTY14 TTTY15 TTYH1 TTYH2 TTYH3 TUB TUBA1A TUBA1B TUBA1C TUBA3C TUBA3D TUBA3FP TUBA3GP TUBA4A TUBA4B TUBA8 TUBAL3 TUBAP1 TUBAP10 TUBAP11 TUBAP14 TUBAP15 TUBAP4 TUBB TUBB1
TUBB2A TUBB2B TUBB3 TUBB3P1 TUBB4A TUBB4B TUBB6 TUBB8 TUBB8B TUBB8P1 TUBB8P4 TUBB8P6 TUBBP6 TUBD1 TUBE1 TUBG1 TUBG2 TUBGCP2 TUBGCP3 TUBGCP4 TUBGCP5 TUBGCP6 TUFM TUFMP1 TUFT1
TUG1 TULP1 TULP2 TULP3 TULP4 TUNAR TUSC1 TUSC2 TUSC3 TUSC7 TUT1 TUT4 TUT7 TVP23A TVP23B TVP23C TVP23C-CDRT4 TWF1 TWF2 TWF2-DT TWIST1 TWIST2 TWNK TWSG1 TWSG1-DT
TXK TXLNA TXLNB TXLNG TXLNGY TXN TXN2 TXNDC11 TXNDC12 TXNDC15 TXNDC16 TXNDC17 TXNDC5 TXNDC9 TXNDC9P1 TXNIP TXNL1 TXNL4A TXNL4B TXNRD1 TXNRD1-AS1 TXNRD2 TXNRD3 TXNRD3NB TYK2
TYMP TYMS TYMSP2 TYRO3 TYROBP TYRP1 TYSND1 TYW1 TYW1B TYW2 TYW3 TYW5 TZMP1 U2AF1 U2AF1L4 U2AF2 U2SURP U2SURP-AS1 U4 U47924.1 U47924.2 U62317.1 U62317.2 U73169.1 U91324.1
UACA UAP1 UAP1L1 UBA1 UBA2 UBA3 UBA5 UBA52 UBA6 UBA6-DT UBA7 UBAC1 UBAC2 UBAC2-AS1 UBALD1 UBALD2 UBAP1 UBAP1L UBAP2 UBAP2L UBASH3A UBASH3B UBB UBBP4 UBC
UBE2A UBE2B UBE2C UBE2CP2 UBE2D1 UBE2D2 UBE2D3 UBE2D4 UBE2DNL UBE2E1 UBE2E2 UBE2E2-DT UBE2E3 UBE2F UBE2F-SCLY UBE2G1 UBE2G2 UBE2H UBE2I UBE2I-AS1 UBE2J1 UBE2J2 UBE2K UBE2L3 UBE2L5
UBE2L6 UBE2M UBE2N UBE2O UBE2Q1 UBE2Q1-AS1 UBE2Q2 UBE2Q2P1 UBE2Q2P13 UBE2Q2P2 UBE2Q2P6 UBE2Q2P7 UBE2QL1 UBE2R2 UBE2S UBE2T UBE2U UBE2V1 UBE2V1P10 UBE2V1P4 UBE2V1P6 UBE2V1P7 UBE2V2 UBE2V2P1 UBE2W
UBE2Z UBE3A UBE3B UBE3C UBE3D UBE4A UBE4B UBFD1 UBIAD1 UBL3 UBL4A UBL5 UBL7 UBL7-DT UBLCP1 UBN1 UBN2 UBOX5 UBOX5-AS1 UBP1 UBQLN1 UBQLN1-AS1 UBQLN2 UBQLN3 UBQLN4
UBR1 UBR2 UBR3 UBR4 UBR5 UBR7 UBTD1 UBTD2 UBTF UBTFL9 UBXN1 UBXN10 UBXN11 UBXN2A UBXN2B UBXN4 UBXN6 UBXN7 UBXN8 UCA1 UCHL1 UCHL1-DT UCHL3 UCHL5 UCK1
UCK2 UCKL1 UCKL1-AS1 UCN UCN2 UCP1 UCP2 UCP3 UEVLD UFC1 UFD1 UFD1-AS1 UFL1 UFM1 UFSP1 UFSP2 UGCG UGDH UGDH-AS1 UGGT1 UGGT2 UGP2 UGT1A1 UGT1A11P UGT1A4
UGT1A5 UGT1A6 UGT2A3 UGT2B10 UGT2B11 UGT2B15 UGT2B26P UGT2B28 UGT2B7 UGT3A1 UGT3A2 UGT8 UHMK1 UHRF1 UHRF2 UICLM UIMC1 ULBP1 ULBP2 ULBP3 ULK1 ULK2 ULK3 ULK4 ULK4P2
UMAD1 UMLILO UMOD UMODL1 UMODL1-AS1 UMPS UNC119 UNC119B UNC13A UNC13B UNC13C UNC13D UNC45A UNC45B UNC50 UNC5A UNC5B UNC5B-AS1 UNC5C UNC5CL UNC5D UNC79 UNC80 UNC93A UNC93B1
UNC93B5 UNCX UNG UNK UNKL UNKL-AS1 UPB1 UPF1 UPF2 UPF3A UPF3B UPK1A UPK1B UPK2 UPK3A UPK3B UPP1 UPP2 UPRT UQCC1 UQCC2 UQCC3 UQCC4 UQCC5 UQCC6
UQCR10 UQCR11 UQCRB UQCRB-AS1 UQCRBP2 UQCRC1 UQCRC2 UQCRFS1 UQCRFS1-DT UQCRH UQCRHP1 UQCRQ URAHP URB1 URB2 URGCP URGCP-MRPS24 URI1 URM1 UROC1 UROD UROS USB1 USE1 USF1
USF2 USF3 USH1C USH1G USHBP1 USO1 USP1 USP10 USP11 USP12 USP13 USP14 USP15 USP16 USP17L18 USP17L24 USP18 USP19 USP2 USP2-AS1 USP20 USP21 USP22 USP24 USP25
USP27X USP27X-DT USP28 USP29 USP3 USP3-AS1 USP30 USP31 USP32 USP33 USP34 USP34-DT USP35 USP36 USP37 USP38 USP38-DT USP39 USP4 USP40 USP41P USP42 USP43 USP44 USP45
USP46 USP46-DT USP47 USP48 USP49 USP5 USP50 USP51 USP53 USP54 USP6 USP6NL USP6NL-AS1 USP7 USP7-AS1 USP7P1 USP8 USP8P1 USP9X USPL1 UST UTF1 UTP11 UTP14A UTP14C
UTP15 UTP18 UTP20 UTP23 UTP25 UTP3 UTP4 UTP6 UTRN UTS2 UTS2B UTY UVRAG UVSSA UXS1 UXT UXT-AS1 VAC14 VAC14-AS1 VAMP1 VAMP2 VAMP3 VAMP4 VAMP5 VAMP7
VAMP8 VANGL1 VANGL2 VAPA VAPB VARS1 VARS2 VASH1 VASH2 VASN VASP VAT1 VAT1L Vault-3 VAV1 VAV2 VAV3 VAV3-AS1 VAX1 VAX2 VBP1 VCAM1 VCAN VCAN-AS1 VCF1
VCF2 VCL VCP VCPIP1 VCPKMT VDAC1 VDAC1P9 VDAC2 VDAC3 VDR VEGFA VEGFB VEGFC VENTX VENTXP1 VEPH1 VESTAR VEZF1 VEZT VGF VGLL2 VGLL3 VGLL4 VHL VHLL
VILL VIM VIM-AS1 VIM2P VIP VIPAS39 VIPR1 VIPR2 VIRMA VIRMA-DT VKORC1 VKORC1L1 VLDLR VLDLR-AS1 VMA12 VMA21 VMA22 VMAC VMO1 VMP1 VN1R13P VN1R28P VN1R38P VN1R90P VN2R9P
VNN1 VNN2 VNN3P VOPP1 VPREB1 VPREB3 VPS11 VPS13A VPS13A-AS1 VPS13B VPS13B-DT VPS13C VPS13D VPS16 VPS18 VPS25 VPS26A VPS26B VPS26BP1 VPS26C VPS28 VPS29 VPS33A VPS33B VPS33B-DT
VPS35 VPS35L VPS36 VPS37A VPS37B VPS37C VPS37D VPS39 VPS41 VPS45 VPS4A VPS4B VPS50 VPS51 VPS51P1 VPS51P10 VPS51P11 VPS51P13 VPS51P14 VPS51P19 VPS51P4 VPS52 VPS53 VPS54 VPS72
VPS8 VPS9D1 VPS9D1-AS1 VRK1 VRK2 VRK3 VRTN VSIG10 VSIG10L VSIG2 VSIG4 VSIR VSNL1 VSTM1 VSTM2A VSTM2B VSTM2B-DT VSTM2L VSTM4 VSTM5 VSX1 VSX2 VTA1 VTCN1 VTI1A
VTI1B VTN VTRNA1-1 VTRNA1-2 VTRNA1-3 VTRNA2-1 VTRNA2-2P VWA1 VWA2 VWA3A VWA3B VWA5A VWA5B1 VWA5B2 VWA7 VWA8 VWA8-AS1 VWC2 VWC2L VWCE VWDE VWF VWFP1 VXN WAC
WAPL WAPL-DT WARS1 WARS2 WARS2-AS1 WAS WASF1 WASF1P1 WASF2 WASF3 WASH3P WASH5P WASHC2A WASHC2C WASHC2FP WASHC3 WASHC4 WASHC5 WASL WASL-DT WBP1 WBP11 WBP2 WBP2NL WBP4
WDCP WDFY1 WDFY2 WDFY3 WDFY3-AS1 WDFY3-AS2 WDFY4 WDHD1 WDPCP WDR1 WDR11 WDR11-DT WDR12 WDR13 WDR17 WDR18 WDR19 WDR20 WDR24 WDR25 WDR26 WDR27 WDR3 WDR31 WDR33
WDR35 WDR35-DT WDR36 WDR37 WDR38 WDR4 WDR41 WDR43 WDR44 WDR45 WDR45B WDR46 WDR47 WDR48 WDR49 WDR5 WDR53 WDR53P1 WDR54 WDR55 WDR59 WDR5B WDR5B-DT WDR6 WDR62
WDR64 WDR7 WDR7-OT1 WDR70 WDR70P1 WDR72 WDR73 WDR74 WDR75 WDR76 WDR77 WDR81 WDR82 WDR83 WDR83OS WDR86 WDR86-AS1 WDR87 WDR87BP WDR88 WDR89 WDR90 WDR91 WDR93 WDR97
WDSUB1 WDTC1 WEE1 WEE2-AS1 WFDC1 WFDC10A WFDC2 WFDC21P WFDC3 WFDC5 WFIKKN1 WFIKKN2 WFS1 WHAMM WHAMMP4 WHR1 WHRN WHSC1L2P WIF1 WIPF1 WIPF2 WIPF3 WIPI1 WIPI2 WIZ
WLS WNK1 WNK2 WNK3 WNK4 WNT1 WNT10A WNT10B WNT11 WNT16 WNT2 WNT2B WNT3 WNT3A WNT4 WNT5A WNT5A-AS1 WNT5B WNT6 WNT7A WNT7B WNT9A WNT9B WRAP53 WRAP73
WRN WRNIP1 WSB1 WSB2 WSCD1 WSCD2 WT1 WT1-AS WTAP WTAPP1 WTIP WWC1 WWC2 WWC2-AS2 WWC3 WWOX WWP1 WWP1-AS1 WWP2 WWTR1 WWTR1-AS1 XAB2 XAF1 XAGE2 XAGE5
XBP1 XCL2 XDH XIAP XIAPP1 XIAPP3 XIRP2 XIST XK XKR4 XKR4-AS1 XKR5 XKR6 XKR7 XKR8 XKR9 XKRX XNDC1N XPA XPC XPNPEP1 XPNPEP2 XPNPEP3 XPO1 XPO4
XPO5 XPO6 XPO7 XPOT XPOTP1 XPR1 XRCC1 XRCC2 XRCC3 XRCC4 XRCC5 XRCC6 XRN1 XRN2 XRRA1 XTBD1 XTBD1P3 XXYLT1 XXYLT1-AS1 XXYLT1-AS2 XYLB XYLT1 XYLT2 YAE1 YAE1-DT
YAF2 YAP1 YAP1-DT YAP1P1 YARS1 YARS2 YBEY YBX1 YBX1P4 YBX1P7 YBX1P9 YBX2 YBX3 YDJC YEATS2 YEATS4 YES1 YIF1A YIF1B YIPF1 YIPF2 YIPF3 YIPF4 YIPF5 YIPF6
YIPF7 YJEFN3 YJU2 YJU2B YKT6 YLPM1 YME1L1 YOD1 YPEL1 YPEL2 YPEL3 YPEL3-DT YPEL4 YPEL5 YRDC YRDCP3 YTHDC1 YTHDC2 YTHDF1 YTHDF1P1 YTHDF2 YTHDF3 YWHAB YWHAE YWHAEP7
YWHAG YWHAH YWHAH-AS1 YWHAQ YWHAQP5 YWHAZ YY1 YY1AP1 Y_RNA Z69720.1 Z82185.1 Z82214.1 Z82244.1 Z82244.2 Z83851.1 Z83851.2 Z85994.1 Z92544.2 Z93241.1 Z93930.2 Z93930.3 Z94721.1 Z95114.4 Z96074.1 Z97192.1
Z97192.3 Z97198.1 Z97200.1 Z97205.1 Z97205.2 Z97353.2 Z97652.1 Z97653.1 Z98752.4 Z98884.1 Z98885.3 Z98949.3 Z99572.1 Z99774.1 Z99916.1 Z99943.1 ZACN ZAN ZAP70 ZAR1 ZAR1L ZBBX ZBED1 ZBED11 ZBED2
ZBED3 ZBED3-AS1 ZBED4 ZBED5 ZBED5-AS1 ZBED6 ZBED8 ZBED8L ZBP1 ZBTB1 ZBTB10 ZBTB11 ZBTB11-AS1 ZBTB12 ZBTB14 ZBTB16 ZBTB17 ZBTB18 ZBTB2 ZBTB20 ZBTB20-AS1 ZBTB20-AS3 ZBTB20-AS4 ZBTB21 ZBTB22
ZBTB24 ZBTB25 ZBTB26 ZBTB3 ZBTB32 ZBTB33 ZBTB34 ZBTB35 ZBTB37 ZBTB38 ZBTB39 ZBTB4 ZBTB40 ZBTB41 ZBTB42 ZBTB43 ZBTB44 ZBTB44-DT ZBTB45 ZBTB46 ZBTB47 ZBTB48 ZBTB49 ZBTB5 ZBTB6
ZBTB7A ZBTB7B ZBTB7C ZBTB7C-AS2 ZBTB8A ZBTB8B ZBTB9 ZC2HC1A ZC2HC1C ZC3H10 ZC3H11A ZC3H12A ZC3H12C ZC3H12D ZC3H13 ZC3H14 ZC3H15 ZC3H18 ZC3H3 ZC3H4 ZC3H6 ZC3H7A ZC3H7B ZC3H8 ZC3HAV1
ZC3HAV1L ZC3HC1 ZC4H2 ZCCHC10 ZCCHC10P1 ZCCHC12 ZCCHC13 ZCCHC14 ZCCHC17 ZCCHC18 ZCCHC2 ZCCHC24 ZCCHC4 ZCCHC7 ZCCHC8 ZCCHC9 ZCRB1 ZCWPW1 ZCWPW2 ZDBF2 ZDHHC1 ZDHHC11 ZDHHC11B ZDHHC12 ZDHHC13
ZDHHC14 ZDHHC15 ZDHHC16 ZDHHC17 ZDHHC18 ZDHHC19 ZDHHC1P1 ZDHHC2 ZDHHC20 ZDHHC20P1 ZDHHC20P2 ZDHHC20P3 ZDHHC21 ZDHHC22 ZDHHC23 ZDHHC24 ZDHHC3 ZDHHC4 ZDHHC4P1 ZDHHC5 ZDHHC6 ZDHHC7 ZDHHC8 ZDHHC8BP ZDHHC9
ZEB1 ZEB1-AS1 ZEB2 ZEB2-AS1 ZER1 ZFAND1 ZFAND2A ZFAND2A-DT ZFAND2B ZFAND3 ZFAND3-DT ZFAND4 ZFAND5 ZFAND6 ZFAS1 ZFAT ZFC3H1 ZFHX2 ZFHX3 ZFHX3-AS1 ZFHX4 ZFHX4-AS1 ZFP1 ZFP14 ZFP2
ZFP28 ZFP28-DT ZFP3 ZFP3-DT ZFP30 ZFP36 ZFP36L1 ZFP36L2 ZFP37 ZFP41 ZFP42 ZFP57 ZFP62 ZFP64 ZFP69 ZFP69B ZFP82 ZFP90 ZFP91 ZFP91P1 ZFPL1 ZFPM1 ZFPM1-AS1 ZFPM2 ZFR
ZFR2 ZFTA ZFTRAF1 ZFX ZFX-AS1 ZFY ZFYVE1 ZFYVE16 ZFYVE19 ZFYVE21 ZFYVE26 ZFYVE27 ZFYVE28 ZFYVE9 ZG16B ZGLP1 ZGPAT ZGRF1 ZHX1 ZHX1-C8orf76 ZHX2 ZHX3 ZIC1 ZIC2 ZIC3
ZIC4 ZIC5 ZIK1 ZIM2 ZIM2-AS1 ZKSCAN1 ZKSCAN2 ZKSCAN2-DT ZKSCAN3 ZKSCAN4 ZKSCAN5 ZKSCAN7 ZKSCAN8 ZMAT1 ZMAT2 ZMAT3 ZMAT4 ZMAT5 ZMIZ1 ZMIZ1-AS1 ZMIZ2 ZMPSTE24 ZMYM1 ZMYM2 ZMYM3
ZMYM4 ZMYM5 ZMYM6 ZMYND10 ZMYND11 ZMYND12 ZMYND15 ZMYND19 ZMYND8 ZNF10 ZNF100 ZNF101 ZNF106 ZNF107 ZNF112 ZNF114 ZNF12 ZNF121 ZNF124 ZNF132 ZNF133 ZNF134 ZNF135 ZNF136 ZNF138
ZNF14 ZNF140 ZNF141 ZNF142 ZNF143 ZNF143-AS1 ZNF146 ZNF148 ZNF155 ZNF16 ZNF160 ZNF165 ZNF169 ZNF17 ZNF174 ZNF175 ZNF177 ZNF18 ZNF180 ZNF181 ZNF182 ZNF184 ZNF185 ZNF189 ZNF19
ZNF195 ZNF2 ZNF20 ZNF200 ZNF202 ZNF205 ZNF207 ZNF208 ZNF211 ZNF212 ZNF213 ZNF213-AS1 ZNF214 ZNF215 ZNF217 ZNF219 ZNF22-AS1 ZNF221 ZNF222 ZNF223 ZNF224 ZNF225 ZNF225-AS1 ZNF226 ZNF227
ZNF229 ZNF23 ZNF230 ZNF230-DT ZNF232 ZNF232-AS1 ZNF233 ZNF234 ZNF235 ZNF236 ZNF236-DT ZNF239 ZNF24 ZNF248 ZNF25 ZNF25-DT ZNF250 ZNF251 ZNF252P ZNF252P-AS1 ZNF253 ZNF254 ZNF256 ZNF257 ZNF26
ZNF260 ZNF263 ZNF264 ZNF266 ZNF267 ZNF268 ZNF271P ZNF273 ZNF274 ZNF276 ZNF277 ZNF277-AS1 ZNF28 ZNF280A ZNF280B ZNF280C ZNF280D ZNF281 ZNF282 ZNF283 ZNF284 ZNF285 ZNF286A ZNF286B ZNF287
ZNF292 ZNF295-AS1 ZNF296 ZNF3 ZNF30 ZNF300 ZNF300P1 ZNF302 ZNF304 ZNF311 ZNF316 ZNF317 ZNF318 ZNF319 ZNF32 ZNF320 ZNF321P ZNF322 ZNF324 ZNF324B ZNF326 ZNF329 ZNF331 ZNF333 ZNF334
ZNF335 ZNF337 ZNF337-AS1 ZNF33A ZNF33B ZNF34 ZNF341 ZNF341-AS1 ZNF343 ZNF345 ZNF346 ZNF347 ZNF35 ZNF350 ZNF350-AS1 ZNF354A ZNF354B ZNF354C ZNF358 ZNF362 ZNF365 ZNF366 ZNF367 ZNF37A ZNF37BP
ZNF382 ZNF383 ZNF384 ZNF385A ZNF385B ZNF385C ZNF385D ZNF385D-AS1 ZNF391 ZNF394 ZNF395 ZNF396 ZNF397 ZNF398 ZNF407 ZNF407-AS1 ZNF408 ZNF41 ZNF410 ZNF414 ZNF415 ZNF415P1 ZNF416 ZNF417 ZNF418
ZNF419 ZNF420 ZNF423 ZNF425 ZNF426 ZNF426-DT ZNF428 ZNF429 ZNF43 ZNF430 ZNF431 ZNF432 ZNF433 ZNF433-AS1 ZNF436 ZNF436-AS1 ZNF438 ZNF439 ZNF44 ZNF440 ZNF441 ZNF442 ZNF443 ZNF444 ZNF445
ZNF446 ZNF449 ZNF45 ZNF451 ZNF454 ZNF460 ZNF460-AS1 ZNF461 ZNF462 ZNF467 ZNF468 ZNF469 ZNF470 ZNF470-DT ZNF471 ZNF473 ZNF473-AS1 ZNF474 ZNF475 ZNF48 ZNF480 ZNF483 ZNF484 ZNF485 ZNF486
ZNF487 ZNF488 ZNF490 ZNF491 ZNF492 ZNF493 ZNF496 ZNF497 ZNF500 ZNF501 ZNF502 ZNF503 ZNF503-AS1 ZNF503-AS2 ZNF506 ZNF507 ZNF510 ZNF511 ZNF511-PRAP1 ZNF512 ZNF512B ZNF513 ZNF514 ZNF516 ZNF516-AS1
ZNF516-DT ZNF517 ZNF518A ZNF518B ZNF519 ZNF521 ZNF524 ZNF525 ZNF526 ZNF527 ZNF528 ZNF528-AS1 ZNF529 ZNF529-AS1 ZNF530 ZNF532 ZNF534 ZNF536 ZNF540 ZNF541 ZNF542P ZNF543 ZNF544 ZNF546 ZNF547
ZNF548 ZNF549 ZNF550 ZNF551 ZNF552 ZNF554 ZNF555 ZNF556 ZNF557 ZNF558 ZNF559 ZNF559-ZNF177 ZNF560 ZNF561 ZNF561-AS1 ZNF562 ZNF563 ZNF564 ZNF565 ZNF566 ZNF566-AS1 ZNF567 ZNF568 ZNF569 ZNF56P
ZNF57 ZNF570 ZNF571 ZNF571-AS1 ZNF572 ZNF573 ZNF574 ZNF575 ZNF576 ZNF577 ZNF578 ZNF579 ZNF580 ZNF581 ZNF582 ZNF582-DT ZNF583 ZNF584 ZNF585A ZNF585B ZNF586 ZNF587 ZNF587B ZNF589 ZNF592
ZNF593 ZNF593OS ZNF594 ZNF594-DT ZNF595 ZNF596 ZNF597 ZNF598 ZNF599 ZNF600 ZNF605 ZNF606 ZNF606-AS1 ZNF607 ZNF608 ZNF609 ZNF610 ZNF611 ZNF613 ZNF614 ZNF615 ZNF616 ZNF618 ZNF619 ZNF620
ZNF621 ZNF622 ZNF623 ZNF624 ZNF625 ZNF626 ZNF627 ZNF628 ZNF629 ZNF630 ZNF638 ZNF639 ZNF641 ZNF644 ZNF646 ZNF649 ZNF649-AS1 ZNF652 ZNF652-AS1 ZNF653 ZNF654 ZNF655 ZNF658 ZNF66 ZNF660
ZNF662 ZNF664 ZNF665 ZNF667 ZNF667-AS1 ZNF668 ZNF669 ZNF670 ZNF670-ZNF695 ZNF671 ZNF672 ZNF674 ZNF674-AS1 ZNF675 ZNF677 ZNF678 ZNF680 ZNF681 ZNF682 ZNF683 ZNF684 ZNF687 ZNF687-AS1 ZNF688 ZNF689
ZNF69 ZNF691 ZNF691-DT ZNF692 ZNF692-DT ZNF695 ZNF696 ZNF697 ZNF699 ZNF7 ZNF70 ZNF700 ZNF701 ZNF702P ZNF703 ZNF704 ZNF705A ZNF706 ZNF708 ZNF709 ZNF71 ZNF710 ZNF710-AS1 ZNF711 ZNF713
ZNF714 ZNF717 ZNF718 ZNF721 ZNF724 ZNF726 ZNF727 ZNF728 ZNF730 ZNF732 ZNF736 ZNF737 ZNF738 ZNF74 ZNF740 ZNF746 ZNF747 ZNF747-DT ZNF749 ZNF750 ZNF75A ZNF75D ZNF76 ZNF761 ZNF763
ZNF764 ZNF765 ZNF766 ZNF767P ZNF768 ZNF77 ZNF770 ZNF771 ZNF772 ZNF773 ZNF774 ZNF775 ZNF775-AS1 ZNF776 ZNF777 ZNF778 ZNF778-DT ZNF780A ZNF780B ZNF781 ZNF782 ZNF783 ZNF784 ZNF785 ZNF786
ZNF787 ZNF789 ZNF79 ZNF790 ZNF790-AS1 ZNF791 ZNF792 ZNF793 ZNF793-AS1 ZNF799 ZNF8 ZNF8-DT ZNF8-ERVK3-1 ZNF80 ZNF800 ZNF804A ZNF804B ZNF805 ZNF808 ZNF81 ZNF813 ZNF814 ZNF816 ZNF816-ZNF321P ZNF818P
ZNF821 ZNF823 ZNF827 ZNF829 ZNF83 ZNF830 ZNF831 ZNF833P ZNF835 ZNF836 ZNF837 ZNF839 ZNF84 ZNF84-DT ZNF841 ZNF843 ZNF844 ZNF845 ZNF85 ZNF850 ZNF850-DT ZNF852 ZNF853 ZNF860 ZNF862
ZNF865 ZNF875 ZNF876P ZNF878 ZNF879 ZNF880 ZNF888 ZNF890P ZNF891 ZNF892 ZNF90 ZNF91 ZNF92 ZNF93 ZNF98 ZNFX1 ZNG1B ZNG1E ZNHIT1 ZNHIT2 ZNHIT3 ZNHIT6 ZNRD2 ZNRF1 ZNRF2
ZNRF3 ZNRF3-AS1 ZP1 ZP2 ZP3 ZPBP ZPBP2 ZPLD1 ZPLD2P ZPR1 ZRANB2 ZRANB2-DT ZRANB3 ZRSR2 ZSCAN1 ZSCAN10 ZSCAN12 ZSCAN16 ZSCAN16-AS1 ZSCAN18 ZSCAN2 ZSCAN20 ZSCAN21 ZSCAN22 ZSCAN23
ZSCAN25 ZSCAN26 ZSCAN29 ZSCAN30 ZSCAN31 ZSCAN32 ZSCAN5A ZSCAN5A-AS1 ZSCAN9 ZSWIM1 ZSWIM2 ZSWIM3 ZSWIM4 ZSWIM5 ZSWIM6 ZSWIM7 ZSWIM8 ZSWIM9 ZUP1 ZW10 ZWILCH ZWINT ZXDC ZYG11A ZYG11B
ZYX ZZEF1 ZZZ3

Factor: ERG (ETS transcription factor ERG)
